# PMC10838672__F5

Organism: Homo sapiens
Source: Harmonizome dataset PFOCR Pathway Figure Associations 2024
Set type: pathway
Association: protein-pathway associations extracted from figures in published literature
Measurement: association by literature curation

JAK/STAT signaling and targeted inhibitors (Pathway Figure Optical Character Recognition, )

Genes (11):
JAK1, JAK2, JAK3, STAT1, STAT2, STAT3, STAT4, STAT5A, STAT5B, STAT6, TYK2

Study: PMC10838672
Link: https://pfocr.wikipathways.org/figures/PMC10838672__F5.html
